# T cell receptor signaling pathway

Organism: Xenopus tropicalis
Source: Gene Ontology annotations
Aspect: biological process
Evidence codes: IBA biological aspect of ancestor; IEA electronic annotation

The series of molecular signals initiated by the cross-linking of an antigen receptor on a T cell.

Genes annotated directly (1):
- lime1 (Lck interacting transmembrane adaptor 1): acts upstream of or within, IEA

Genes annotated directly: involved in, IBA (51):
btk, btn1a1l, btn2a2, btnl10.2 (prov), btnl2, btnl8, cd247, cd276, cd28, ctla4, fyb1, fyb2, fyn, icoslg, itk, LOC100144947, LOC100485074, LOC100485233, LOC100486763, LOC100489117, LOC100492877, LOC100494525, LOC100495215, LOC100495695, LOC100496169,
LOC100496798, LOC100496876, LOC100497039, LOC100497195, LOC101731430, LOC101731445, LOC101732679, LOC101733331, LOC101733514, LOC101733573, LOC101733623, LOC105945166, LOC108644855, LOC116406483, LOC116406665, LOC116406856, LOC116406861, malt1, mog, pram1, ptpn22, tec, themis, themis2, vtcn1,
XB5949738

Identifier: GO:0050852
Synonyms: T lymphocyte receptor signaling pathway; T lymphocyte receptor signalling pathway; T-cell receptor signaling pathway; T-cell receptor signalling pathway; T-lymphocyte receptor signaling pathway; T-lymphocyte receptor signalling pathway
Parent terms: is a antigen receptor-mediated signaling pathway
